nephric duct formation
Rattus norvegicus, Gene Ontology annotations

The developmental process pertaining to the initial formation of a nephric duct. A nephric duct is a tube that drains a primitive kidney.

Identifier: GO:0072179
Parent terms: is a epithelial tube formation; part of nephric duct morphogenesis
Child terms with annotated genes: mesonephric duct formation (5)
Aspect: biological process
Evidence codes: ISO sequence orthology; ISS sequence or structural similarity

Genes annotated directly (4):
- Bmp4 (bone morphogenetic protein 4): involved in, ISS; ISO
- Hnf1b (HNF1 homeobox B): acts upstream of or within, ISO
- Gata3 (GATA binding protein 3): involved in, ISO
- Pax2 (paired box 2): involved in, ISO

Further genes annotated to more specific terms (4):
- Mir216a (microRNA 216a)
- Wnt9b (Wnt family member 9B)
- Mir216b (microRNA 216b)
- Mir217 (microRNA 217)
